PSAP
Homo sapiens, miEAA, miRTarBase mature

microRNAs (39):
- hsa-miR-1197
- hsa-miR-1233-3p
- hsa-miR-1275
- hsa-miR-130b-3p
- hsa-miR-1343-5p
- hsa-miR-149-5p
- hsa-miR-191-5p
- hsa-miR-19a-3p
- hsa-miR-19b-3p
- hsa-miR-210-3p
- hsa-miR-23a-3p
- hsa-miR-23b-3p
- hsa-miR-24-3p
- hsa-miR-27a-3p
- hsa-miR-27b-3p
- hsa-miR-324-3p
- hsa-miR-335-5p
- hsa-miR-339-5p
- hsa-miR-3689d
- hsa-miR-377-3p
- hsa-miR-4447
- hsa-miR-4472
- hsa-miR-4525
- hsa-miR-4665-5p
- hsa-miR-4723-5p
- hsa-miR-5010-5p
- hsa-miR-5680
- hsa-miR-5698
- hsa-miR-6134
- hsa-miR-615-3p
- hsa-miR-625-5p
- hsa-miR-6799-5p
- hsa-miR-6825-5p
- hsa-miR-6827-5p
- hsa-miR-6851-5p
- hsa-miR-6870-5p
- hsa-miR-7111-5p
- hsa-miR-92a-2-5p
- hsa-miR-939-5p
